long mandible
Mus musculus, Mouse Genome Informatics, Mammalian Phenotype annotations of single-gene genotypes

increased length of the lower bony framework of the mouth where the inferior teeth are held

Identifier: MP:0004593
Synonyms: increased mandible length
Parent terms: is a large mandible

Genes whose perturbation gives this phenotype (1):
- Fbn1 (fibrillin 1): Fbn1<Tsk>/Fbn1<+> PMID:176891
